extrinsic component of membrane
Pseudomonas aeruginosa PAO1, Gene Ontology annotations

The component of a membrane consisting of gene products and protein complexes that are loosely bound to one of its surfaces, but not integrated into the hydrophobic region.

Identifier: GO:0019898
Synonyms: extrinsic to membrane; peripheral membrane protein
Parent terms: is a cellular anatomical structure; part of membrane
Child terms with annotated genes: extrinsic component of plasma membrane (3)
Aspect: cellular component
Evidence codes: IEA electronic annotation

Genes annotated directly (1):
- pvdR (pyoverdine biosynthesis protein PvdR): located in, IEA

Further genes annotated to more specific terms (3):
lpxB, PA1792, parC
